# callosum

Organism: Homo sapiens
Source: Harmonizome dataset GeneRIF Biological Term Annotations
Set type: biological term
Association: gene-biological term associations from literature-supported statements describing functions of genes
Measurement: association by literature curation

Genes (38):
HNF1B ADRB2 ZDHHC8 TAF2 C12orf57 COX20 NTF3 GBA2 PAX6 DISC1 SLC25A1 ZFYVE26 HS6ST1 SPG11 APOE NFIA TUBB2B L1CAM HNRNPU S100B TF ARFGEF2 DDHD2 TBCE FA2H
RUNX1 FOXG1 DNAL4 NEWENTRY UFD1 TUBA1A ARX PDHA1 BMP7 YWHAE SLC12A6 COMT MECP2
